Baller-Gerold syndrome
Mus musculus, Rat Genome Database disease ontology annotations

A synostosis characterized by coronal craniosynostosis, short stature, and aplasia or hypoplasia of the radial bone.

Identifier: DOID:0050654
Synonyms: BGS; craniosynostosis-radial aplasia syndrome; craniosynostosis with radial defects
Parent terms: is a syndrome; is a craniosynostosis
Evidence codes: IAGP association of genotype and phenotype; ISO sequence orthology

Genes annotated directly (1):
- Recql4 (RecQ protein-like 4): IAGP from MouseDO; ISO from CTD; ISO from OMIM; 1 more
